Transcription factor: Zfp991 (zinc finger protein 991)
Species: Mus musculus
Database: DoRothEA, low-confidence levels D and E
Confidence scale: A (highest, curated) to E (lowest, predicted from motifs or co-expression)

Confidence E, positive mode of regulation (220):
Sgf29, Scamp2, Klhdc1, Trpc1, Efhd1, Tns2, Kank2, Flt3l, Tmem50b, Lama5, Enkd1, Rgs11, Fcgr3, 4933427D14Rik, Ing1, Maml1, Tsc22d1, Tmod2, Pkd2, Prpf3, Arhgef25, H2aj, Zkscan14, Mob2, Zfp7,
Naca, Zfp763, Nt5c3b, Vamp2, Eif3l, Fxyd1, Prkra, Mast2, Habp4, Grik5, Cdadc1, P4hb, Efemp2, Dipk1b, Zfp2, Tmem240, Caml, Prrt1, Spry2, Pou6f1, Il11ra1, Apbb1, Zscan21, Fbxw4, Commd6,
Lamb2, Helq, Zbtb4, Nacad, Rras, Rragb, Rps25, Crtap, Hrc, Timm9, Zcwpw1, Ngdn, Cry2, Rnf180, Sorbs3, Rbm47, Xpa, Fmc1, Dtx3, Nek9, Cramp1, Spata6, Phf1, Mecp2, Thoc1,
Rpl14, Pcbp4, Parp6, Gon4l, Vps72, Sobp, Pfdn5, Zfp9, Zfp637, Rpl29, Lrch2, Arl3, Tcea2, Wnt6, Ppif, H2az2, Iscu, Rnf5, Cacnb1, Mill1, Hid1, Vdac1, Lrch1, Alkbh1, Zc3h10,
Ampd3, Ccnb1ip1, Fbxo31, Gtf2ird2, Map7d3, Kat8, Zfp251, Acbd4, Cep68, Terf2ip, Tars3, Nr2f2, Tceal1, Uvrag, 4933405L10Rik, Thap7, Cdipt, Cdk9, Eif3f, Cbx7, Pcnp, Snrpn, Tmem8b, Ttf1, 2510002D24Rik,
Eif3h, Add1, Epc1, Numbl, Zfp647, Ppp1r3f, Eid2b, Scmh1, Tomm7, Brd3os, Plcg1, Tnfsf12, Rab11fip3, Nfatc4, Piwil4, Mutyh, Slc25a38, Nenf, Gprasp1, Dhcr7, Cryzl1, Negr1, Parl, Crtc3, Tspyl2,
Rpl37, Fcgr2b, Uimc1, Inpp5a, Magi2, Mill2, Czib, Mrps21, Ezh1, Eif3g, Dph7, Lims2, Anapc16, Usp13, Emd, Npr2, Ctsf, Fkbp8, Pde1a, Cdkn1b, Csnk1e, Arhgef17, Ilkap, Zfp438, Zfp28,
Arl6ip4, Cfap36, Zfand1, Lgi4, Maf1, Zkscan17, Radil, Ssbp2, Taf3, Rpl22, Cers5, Copg1, Hand2, Zscan18, Cln5, Phf2, Anks3, Il11ra2, Evc2, Rpl19, Ercc5, Eno2, Trpv4, Rpl4, Zfp358,
Sarnp, Eif4enif1, Rps27rt, Akt3, Bivm, Dnajc18, Thyn1, Map3k3, St6galnac6, Dcp1b, Zrsr2-ps1, Stmn4, Aip, Tulp3, Clpb, Aamdc, Amz2, Ctsb, Tubg2, Arhgap10
